Organism: Danio rerio
Source: FishEnrichr library GO Biological Process GeneRIF Predicted zscore
Set type: genes predicted for the term from their co-expression with genes already linked to it

Genes (58):
- abcc6a (ATP binding cassette subfamily C member 6a)
- adgra2 (adhesion G protein-coupled receptor A2)
- boc (BOC cell adhesion associated, oncogene regulated)
- cav1 (caveolin 1)
- cavin1b (caveolae associated protein 1b)
- ccdc80 (coiled-coil domain containing 80)
- cdon (cell adhesion associated, oncogene regulated)
- col12a1a (collagen, type XII, alpha 1a)
- col12a1b (collagen, type XII, alpha 1b)
- col18a1a (collagen type XVIII alpha 1 chain a)
- col1a1b (collagen, type I, alpha 1b)
- creb3l2 (cAMP responsive element binding protein 3 like 2)
- ctsk (cathepsin K)
- cyp26b1 (cytochrome P450 family 26 subfamily B member 1)
- dusp6 (dual specificity phosphatase 6)
- fbn3 (fibrillin 3)
- fgfr2 (fibroblast growth factor receptor 2)
- fosl2 (FOS like 2, AP-1 transcription factor subunit)
- foxc1b (forkhead box C1b)
- fzd2 (frizzled class receptor 2)
- gli2a (GLI family zinc finger 2a)
- gna12a (G protein subunit alpha 12a)
- hmcn2 (hemicentin 2)
- hspg2 (heparan sulfate proteoglycan 2)
- igf2b (insulin like growth factor 2b)
- il6st (interleukin 6 cytokine family signal transduce)
- itga8 (integrin subunit alpha 8)
- itgb1a (integrin subunit beta 1a)
- jag1b (jagged canonical Notch ligand 1b)
- klf6a (KLF transcription factor 6a)
- kremen1 (kringle containing transmembrane protein 1)
- lrp5 (low density lipoprotein receptor-related protein 5)
- ltbp3 (latent transforming growth factor beta binding protein 3)
- macf1a (microtubule actin crosslinking factor 1a)
- mdka (midkine a)
- meis1b (Meis homeobox 1 b)
- mmp14a (matrix metallopeptidase 14a (membrane-inserted))
- mmp14b (matrix metallopeptidase 14b (membrane-inserted))
- mmp15b (matrix metallopeptidase 15b)
- mmp2 (matrix metallopeptidase 2)
- myh10 (myosin, heavy chain 10, non-muscle)
- myo1cb (myosin Ic, paralog b)
- notch3 (notch receptor 3)
- pdgfra (platelet-derived growth factor receptor, alpha polypeptide)
- pdgfrb (platelet-derived growth factor receptor, beta polypeptide)
- piezo1 (piezo type mechanosensitive ion channel component 1 (Er blood group))
- pkd2 (polycystic kidney disease 2)
- quob (quattro b)
- s1pr1 (sphingosine-1-phosphate receptor 1)
- sdc2 (syndecan 2)
- slc20a1b (solute carrier family 20 member 1b)
- slit3 (slit homolog 3 (Drosophila))
- sox9a (SRY-box transcription factor 9a)
- sparc (secreted protein, acidic, cysteine-rich (osteonectin))
- tbx2b (T-box transcription factor 2b)
- tgfb1a (transforming growth factor, beta 1a)
- vclb (vinculin b)
- vgll4b (vestigial-like family member 4b)

Gene list: nerve growth factor signaling pathway (GO:0038180)
